Organism: Drosophila melanogaster
Source: Gene Ontology annotations
Aspect: biological process
Evidence codes: IGI genetic interaction; IMP mutant phenotype

Genes annotated directly (7):
- mts (microtubule star): involved in, IMP PMID:34355153
- Cka (Connector of kinase to AP-1): involved in, IMP PMID:34355153
- 14-3-3zeta (14-3-3zeta): involved in, IGI with 14-3-3epsilon PMID:34355153
- Pez (Pez): involved in, IMP PMID:34355153
- ato (atonal): involved in, IMP PMID:10725244; IMP PMID:8196767
- 14-3-3epsilon (14-3-3epsilon): involved in, IMP PMID:34355153
- Tao (Tao): involved in, IMP PMID:34355153

Further genes annotated to more specific terms (19):
Actbeta, amon, daw, dpp, Fur2, gbb, hpo, kibra, l(2)gl, Mad, melt, Mer, myo, put, sav, Smox, tkv, tld, wts

GO term: R8 cell fate commitment
The process in which the R8 photoreceptor commits to its cell fate. The R8 receptor contributes the central part of the rhabdomere in the basal parts of the ommatidium.
Identifier: GO:0007460
Synonyms: restriction of R8 fate
Parent terms: is a compound eye photoreceptor fate commitment; part of R8 cell differentiation
Child terms with annotated genes: R8 cell fate specification (19)
